Organism: Macaca mulatta
Source: Gene Ontology annotations
Aspect: biological process
Evidence codes: IEA electronic annotation

Genes annotated directly (3):
- PARK7 (Parkinsonism associated deglycase): involved in, IEA
- PINK1 (PTEN induced kinase 1): involved in, IEA
- RACK1 (receptor for activated C kinase 1): involved in, IEA

Further genes annotated to more specific terms (1):
AKT1

GO term: negative regulation of intrinsic apoptotic signaling pathway in response to hydrogen peroxide
Any process that stops, prevents or reduces the frequency, rate or extent of intrinsic apoptotic signaling pathway in response to hydrogen peroxide.
Identifier: GO:1903751
Synonyms: down regulation of hydrogen peroxide-induced intrinsic apoptotic signaling pathway; down regulation of intrinsic apoptotic signaling pathway in response to H2O2; down regulation of intrinsic apoptotic signaling pathway in response to hydrogen peroxide; down-regulation of hydrogen peroxide-induced intrinsic apoptotic signaling pathway; down-regulation of intrinsic apoptotic signaling pathway in response to H2O2; down-regulation of intrinsic apoptotic signaling pathway in response to hydrogen peroxide
Parent terms: is a negative regulation of hydrogen peroxide-mediated programmed cell death; is a negative regulation of oxidative stress-induced intrinsic apoptotic signaling pathway; is a regulation of intrinsic apoptotic signaling pathway in response to hydrogen peroxide
Regulates: negatively regulates intrinsic apoptotic signaling pathway in response to hydrogen peroxide
Child terms with annotated genes: negative regulation of hydrogen peroxide-induced neuron intrinsic apoptotic signaling pathway (3)
